Organism: Caenorhabditis elegans
Source: WormCat

Genes (5):
mtp-18, F11C1.7, fis-1, clu-1, fis-2

Category: Metabolism: mitochondria: morphology
